# phosphatidic acid biosynthetic process

Organism: Macaca mulatta
Source: Gene Ontology annotations
Aspect: biological process
Evidence codes: IBA biological aspect of ancestor; IEA electronic annotation

The chemical reactions and pathways resulting in the formation of phosphatidic acid, any derivative of glycerol phosphate in which both the remaining hydroxyl groups of the glycerol moiety are esterified with fatty acids.

Genes annotated directly (3):
- AGPAT1 (1-acylglycerol-3-phosphate O-acyltransferase 1): involved in, IEA; IBA
- DGKZ (diacylglycerol kinase zeta): involved in, IEA; IBA
- DGKA (diacylglycerol kinase alpha): involved in, IEA; IBA

Genes annotated directly: involved in, IEA (7):
- TMEM41A (transmembrane protein 41A)
- LIPH (lipase H)
- DGKQ (diacylglycerol kinase theta)
- DGKE (diacylglycerol kinase epsilon)
- LIPI (lipase I)
- PLD1 (phospholipase D1)
- PLD2 (phospholipase D2)

Genes annotated directly: involved in, IBA (6):
DGKB, ABHD4, DGKI, DGKK, DGKH, ABHD8

Genes annotated directly: involved in, IBA; IEA (5):
ABHD5, AGPAT2, DGKD, DGKG, PNPLA3

Identifier: GO:0006654
Synonyms: phosphatidate biosynthesis; phosphatidic acid anabolism; phosphatidic acid biosynthesis; phosphatidic acid formation; phosphatidic acid synthesis
Parent terms: is a phosphatidic acid metabolic process; is a glycerophospholipid biosynthetic process
